Organism: Homo sapiens
Source: miEAA, miRPathDB GO Biological process mature

microRNAs (9):
hsa-miR-2277-3p, hsa-miR-4526, hsa-miR-583, hsa-miR-3616-3p, hsa-miR-186-5p, hsa-miR-95-5p, hsa-miR-3660, hsa-miR-6755-3p, hsa-miR-99a-5p

microRNA set: amyloid precursor protein biosynthetic process
